microRNA set: GO0000832 inositol hexakisphosphate 5 kinase activity
Species: Mus musculus
Database: miEAA, miRWalk GO mature

microRNAs (4):
mmu-miR-149-5p, mmu-miR-181a-5p, mmu-miR-425-5p, mmu-miR-541-5p
